Scissor gait
Homo sapiens, Human Phenotype Ontology gene annotations

A type of spastic paraparetic gait in which the muscle tone in the adductors is marked. It is characterized by hypertonia and flexion in the legs, hips and pelvis accompanied by extreme adduction leading to the knees and thighs hitting, or sometimes even crossing, in a scissors-like movement. The opposing muscles (abductors) become comparatively weak from lack of use.

Identifier: HP:0012407
Synonyms: Scissor walk; Scissoring gait; Scissoring of the lower extremities; Scissoring of the lower limbs; Scissors gait
Parent terms: is a Spastic paraparetic gait

Genes with this phenotype in their diseases (11):
- AMPD2 (adenosine monophosphate deaminase 2): Autosomal recessive spastic paraplegia type 63 (ORPHA:401805, frequent); hereditary spastic paraplegia 63 (OMIM:615686, 2/2)
- ARL6IP1 (ARL6 interacting reticulophagy regulator 1): hereditary spastic paraplegia 61 (OMIM:615685, 2/2); Autosomal recessive spastic paraplegia type 61 (ORPHA:401780, frequent)
- ATP6AP2 (ATPase H+ transporting accessory protein 2): X-linked parkinsonism-spasticity syndrome (ORPHA:363654, occasional)
- ERCC6 (ERCC excision repair 6, chromatin remodeling factor): De Sanctis-Cacchione syndrome (OMIM:278800, 1/2)
- FARS2 (phenylalanyl-tRNA synthetase 2, mitochondrial): Autosomal recessive spastic paraplegia type 77 (ORPHA:466722, frequent)
- FBXO7 (F-box protein 7): parkinsonian-pyramidal syndrome (OMIM:260300, 10/11)
- KIF1A (kinesin family member 1A): Autosomal spastic paraplegia type 30 (ORPHA:101010, frequent); hereditary spastic paraplegia 30B (OMIM:620607, 1/3)
- RETREG1 (reticulophagy regulator 1): neuropathy, hereditary sensory and autonomic, type 2B (OMIM:613115, 3/3)
- RTN2 (reticulon 2): hereditary spastic paraplegia 12 (OMIM:604805, 3/3)
- SHMT2 (serine hydroxymethyltransferase 2): neurodevelopmental disorder with cardiomyopathy, spasticity, and brain abnormalities (OMIM:619121, 1/5)
- SLC39A14 (solute carrier family 39 member 14): hypermanganesemia with dystonia 2 (OMIM:617013, 3/9); Dystonia-parkinsonism-hypermanganesemia syndrome (ORPHA:521406, frequent)
